Organism: Homo sapiens
Source: MSigDB 2026.2.Hs, GO biological process

Members (9):
NCK2, SIRT1, BBC3, BOK, BCL2L11, NCK1, DDIT3, PMAIP1, RNF183

Gene set: GOBP_POSITIVE_REGULATION_OF_ENDOPLASMIC_RETICULUM_STRESS_INDUCED_INTRINSIC_APOPTOTIC_SIGNALING_PATHWAY
positive regulation of endoplasmic reticulum stress-induced intrinsic apoptotic signaling pathway
Exact source: GO:1902237
